Disease: MILES-CARPENTER X-LINKED MENTAL RETARDATION SYNDROME
Species: Homo sapiens
Database: DisGeNET, all sources
UMLS: C1839735
Class: Disease or Syndrome

Score 0.3 or more (1):
ZC4H2

Score below 0.1, mostly text-mined (20):
TWIST1, SOD2, REM1, ASL, OPN1SW, CAT, CCKBR, CYP2D6, IFNA6, IL4R, CXCL9, NOS1, NOS2, PODXL, PVR, CCL11, CXCL11, BACE1, FBXO42, LOC107987479
